# alpha helical protein insertion into mitochondrial outer membrane

Organism: Sus scrofa
Source: Gene Ontology annotations
Aspect: biological process
Evidence codes: IEA electronic annotation

The import of alpha helical and tail-anchored proteins from the cytosol and their insertion into the mitochondrial outer membrane.

Genes annotated directly (2):
- MTCH1 (mitochondrial carrier 1): involved in, IEA
- TOMM70 (translocase of outer mitochondrial membrane 70): involved in, IEA

Identifier: GO:7770059
Parent terms: is a intracellular protein transport; is a protein insertion into mitochondrial outer membrane; is a protein localization to mitochondrion; is a protein localization to membrane; is a mitochondrial protein import pathway
